Phenotype: UV resistance: increased
Species: Candida albicans SC5314
Database: Candida Genome Database phenotype annotations
Description: The level of resistance to ultraviolet radiation.

Genes whose perturbation gives this phenotype (1):
- RAD53 (serine/threonine/tyrosine protein kinase): overexpression, homozygous diploid, classical genetics, 120 J/m2 PMID:41051314
